# ANKRD17

Organism: Homo sapiens
Source: Enrichr library BioPlex 2017
Set type: proteins that physically interact with the named protein or belong to its complex
Resource: http://bioplex.hms.harvard.edu/

Genes (19):
- AKAP17A (A-kinase anchoring protein 17A)
- CDX1 (caudal type homeobox 1)
- FGF3 (fibroblast growth factor 3)
- FGF8 (fibroblast growth factor 8)
- FOSL2 (FOS like 2, AP-1 transcription factor subunit)
- HOXC4 (homeobox C4)
- HOXD4 (homeobox D4)
- IRF9 (interferon regulatory factor 9)
- MAGEA1 (MAGE family member A1)
- SFRP4 (secreted frizzled related protein 4)
- SIX2 (SIX homeobox 2)
- STX11 (syntaxin 11)
- TCEANC2 (transcription elongation factor A N-terminal and central domain containing 2)
- TGIF2LY (TGFB induced factor homeobox 2 like Y-linked)
- TRIM41 (tripartite motif containing 41)
- TRMT2A (tRNA methyltransferase 2A)
- ZC3H3 (zinc finger CCCH-type containing 3)
- ZNF263 (zinc finger protein 263)
- ZNF414 (zinc finger protein 414)
